GO term: positive regulation of vascular associated smooth muscle cell migration
Species: Bos taurus
Database: Gene Ontology annotations
Description: Any process that activates or increases the frequency, rate or extent of vascular associated smooth muscle cell migration.
Identifier: GO:1904754
Synonyms: positive regulation of vascular smooth muscle cell migration; up regulation of vascular associated smooth muscle cell migration; up regulation of vascular smooth muscle cell migration; up-regulation of vascular associated smooth muscle cell migration; up-regulation of vascular smooth muscle cell migration; upregulation of vascular associated smooth muscle cell migration
Parent terms: is a positive regulation of smooth muscle cell migration; is a regulation of vascular associated smooth muscle cell migration
Regulates: positively regulates vascular associated smooth muscle cell migration
Aspect: biological process
Evidence codes: IEA electronic annotation

Genes annotated directly: involved in, IEA (4):
DOCK4, DOCK5, IGFBP5, NR4A3
